Organism: Homo sapiens
Source: Probes & Drugs

Targets (4):
- CAVIN4 (caveolae associated protein 4): covalent
- MURB: covalent
- MURD: covalent
- MURE: covalent

Compound: PD139246
